Organism: Homo sapiens
Source: DSigDB
Evidence: PubChem bioassay activity

Targets (1):
- UCHL5 (ubiquitin C-terminal hydrolase L5)

Compound: GNF-Pf-1591
